Organism: Candida parapsilosis CDC317
Source: Gene Ontology annotations
Aspect: biological process
Evidence codes: IEA electronic annotation

Genes annotated directly (2):
- MET15 (bifunctional cysteine synthase/O-acetylhomoserine aminocarboxypropyltransferase): acts upstream of or within, IEA
- CPAR2_701500 (putative cystathionine beta-lyase): acts upstream of or within, IEA

GO term: transsulfuration
The interconversion of homocysteine and cysteine via cystathionine. In contrast with enteric bacteria and mammals, Saccharomyces cerevisiae has two transsulfuration pathways employing two separate sets of enzymes.
Identifier: GO:0019346
Synonyms: transsulphuration
Parent terms: is a homocysteine metabolic process; is a proteinogenic amino acid metabolic process
